Organism: Homo sapiens
Source: Harmonizome dataset HMDB Metabolites of Enzymes
Set type: metabolite
Association: protein-metabolite associations by manual literature curation
Measurement: association by literature curation

Genes (30):
CPT1A APOC2 DGAT2 MOGAT2 MTTP CES1 LPL CPT2 DGAT1 LIPE CEL MOGAT1 MGLL LIPA PNLIPRP2 PNLIPRP3 P4HB LIPG PNPLA3 LIPC PNLIPRP1 PNPLA4 PLB1 PLIN4 LIPF
CPT1B PNLIP MOGAT3 GPAT3 PNPLA2

Gene list: TG(18:1(9Z)/18:1(9Z)/20:1(11Z))[iso3]
Link: http://www.hmdb.ca/metabolites/HMDB05454
